Organism: Danio rerio
Source: FishEnrichr library GO Biological Process 2018
Set type: genes annotated to a Gene Ontology biological process

Genes (13):
- tppp2 (tubulin polymerization-promoting protein family member 2)
- camsap1b (calmodulin regulated spectrin associated protein 1b)
- ift54 (intraflagellar transport 54)
- pfn1 (profilin 1)
- pfn2b (profilin 2b)
- eps8l3b (EPS8 signaling adaptor L3b)
- arhgap18 (Rho GTPase activating protein 18)
- tppp3 (tubulin polymerization-promoting protein family member 3)
- eps8l3a (EPS8 signaling adaptor L3a)
- si:ch211-176g13
- eps8l1b (EPS8 signaling adaptor L1b)
- pfn2a (profilin 2a)
- eps8a (EGFR pathway substrate 8, signaling adaptor a)

Gene list: regulation of protein polymerization (GO:0032271)
